Transcription factor: KLF8 (KLF transcription factor 8)
Species: Homo sapiens
Database: TransmiR v3, literature

Activated microRNAs (1):
- hsa-mir-429: CD133+ osteosarcoma stem cell-like cells, Luciferase reporter assay; PMID 32122144

Repressed microRNAs (2):
- hsa-mir-132: T24, ChIP, Luciferase reporter assay; PMID 27294355, 35031788
- hsa-mir-141: PMID 26025929
